Dermal cell, Skin
Homo sapiens, CellMarker 2.0

Papers: CD26 Identifies a Subpopulation of Fibroblasts that Produce the Majority of Collagen during Wound Healing in Human Skin. The Journal of investigative dermatology 2020 (PMID 32407715) | Hair-bearing human skin generated entirely from pluripotent stem cells. Nature 2020 (PMID 32494013)
Tissue: Skin
Condition: normal

Marker genes (8):
- APCDD1 (APC down-regulated 1): experiment (PMID 32494013)
- CD34 (CD34 molecule): experiment (PMID 32407715)
- DPP4 (dipeptidyl peptidase 4): reported as CD26; experiment (PMID 32407715)
- PTPRC (protein tyrosine phosphatase receptor type C): reported as CD45; experiment (PMID 32407715)
- SFRP2 (secreted frizzled related protein 2): experiment (PMID 32494013)
- TCF4 (transcription factor 4): experiment (PMID 32494013)
- THY1 (Thy-1 cell surface antigen): reported as CD90; experiment (PMID 32407715)
- WIF1 (Wnt inhibitory factor 1): experiment (PMID 32494013)
